# trichothiodystrophy

Organism: Xenopus tropicalis
Source: Alliance of Genome Resources disease annotations
Evidence codes: IEA electronic annotation

A syndrome characterized by sparse, brittle, sulfur-deficient hair that is easily broken and in more severe cases delayed development, significant intellectual disability, and recurrent infections.

Associated genes (2):
- ercc3 (excision repair cross-complementation group 3): implicated via orthology, IEA based on ERCC3 (Hsa)
- gtf2h5 (general transcription factor IIH subunit 5): implicated via orthology, IEA based on gtf-2H5 (Cel)

Further genes annotated to more specific terms (11):
mplkip, tars1, rnf113a, tars3, tars2, aars1, mars1, cldn10l, ercc2, cldn10, gtf2e2

Identifier: DOID:0111866
Synonyms: ichthyosiform erythroderma with hair abnormality and mental and growth retardation; PIBIDS Syndrome; Pollitt syndrome; Trichothiodystrophies; trichothiodystrophy syndrome; trichothiodystrophy syndromes
Parent terms: is a syndrome; is a Skin Abnormalities; is a Genetic Skin Diseases; is a Multiple Abnormalities
Child terms with annotated genes: HELIX syndrome (2); nonphotosensitive trichothiodystrophy (8); photosensitive trichothiodystrophy (3)
